# SLC16A7+ cell:Lung

Organism: Homo sapiens
Source: Enrichr library CellMarker Augmented 2021
Set type: marker genes of a cell type
Resource: http://biocc.hrbmu.edu.cn/CellMarker/

Genes (983):
AAK1, AARD, AASDH, ABCA13, ABCA5, ABCA9, ABCC6, ABCC9, ABCF3, ABHD15, ABI2, ABL2, ACBD7, ACER3, ACIN1, ACKR4, ACSL6, ACSS3, ADAM17, ADAMTS2, ADAR, ADAT1, ADCY1, ADGB, ADPRS,
AGAP6, AGBL2, AGER, AGMAT, AIPL1, AIRE, AK3, AKAP8, AKAP9, AKR1D1, ALG1, ALKBH4, ALPK1, ALS2, ANAPC4, ANGPT2, ANKIB1, ANKK1, ANKLE1, ANKRD11, ANKRD13C-DT, ANKRD16, ANKRD18A, ANKRD36, ANKRD36B,
ANKRD40CL, ANKRD45, ANKRD62, ANKS6, AOPEP, AP1S3, AP4S1, AP5B1, APOL6, ARAP1, ARFIP2, ARGFX, ARGLU1, ARHGAP32, ARHGAP8, ARHGEF4, ARID4B, ARIH2OS, ARL11, ARL16, ARL17A, ARMC9, ARPC4-TTLL3, ASB11, ATAD3C,
ATCAY, ATG14, ATG16L2, ATM, ATP8B4, ATR, ATRN, B3GNT6, BCL2L15, BEST4, BHMT2, BIN3, BIRC6, BIVM, BLZF1, BMPR2, BRIP1, BTAF1, BTBD7, BTBD9, BTD, BTN3A2, C14orf132, C15orf40, C17orf75,
C1QTNF2, C21orf58, C2orf15, C3orf62, C5AR1, C8orf44, C8orf44-SGK3, CABP4, CACNG8, CAMK1D, CAPRIN2, CAPS2, CARF, CASD1, CCAR1, CCBE1, CCDC125, CCDC142, CCDC30, CCDC40, CCDC66, CCDC88C, CCL5, CCNL1, CCNL2,
CCR6, CD82, CD84, CD96, CDC14B, CDH23, CDHR3, CDK5RAP1, CDK5RAP3, CEACAM5, CENATAC, CEP104, CEP162, CEP164, CEP19, CEP290, CEP43, CEP85L, CERS5, CFAP410, CFAP96, CFD, CFLAR, CHDH, CHRNB1,
CHST12, CHST5, CHURC1, CLASRP, CLDN16, CLDN19, CLHC1, CLK1, CLK4, CLMN, CLMP, CLN8, CMBL, CNTN3, CNTRL, CNTROB, COA7, COA8, COL21A1, COL7A1, COMMD2, COX18, COX19, CPM, CPT2,
CREBZF, CROCC, CRPPA, CRX, CSAD, CSRP3, CSTF3, CTH, CTNS, CUL9, CWC25, CXCR2, CYB561, CYB5D2, CYB5R5, CYP20A1, CYP4F12, DBT, DCAF10, DCAF16, DCP1A, DCTN5, DCUN1D2, DDX17, DDX3Y,
DDX5, DDX51, DDX55, DENND5B, DESI1, DFFA, DGKE, DIAPH2, DIP2A, DIP2C, DIPK2B, DIS3L, DLEC1, DMAC2L, DMBX1, DMC1, DMTF1, DNAAF1, DNAAF10, DNAAF2, DNAH1, DNAH11, DNAH12, DNAH2, DNAH3,
DNAH5, DNAH7, DNAJC22, DNASE1, DNASE2, DNMBP, DOC2A, DOP1A, DPH7, DPP9, DSC1, DSEL, DSTYK, DUXA, DYNC1LI2, DYNC2H1, DYNLT5, DZANK1, DZIP1L, ECHDC2, EFCAB11, EFCAB5, EFHC1, EHBP1L1, ELMOD1,
ELMOD3, EMCN, ENGASE, ENO2, ENTPD4, EPCIP, EPS8L2, ERAP2, ERC1, ERCC6L2, ERVV-1, EVI5L, EXD3, EXO5, EXOC1, EXOC3L2, EXOG, F5, FAAH2, FADS6, FAHD1, FAM106A, FAM111A, FAM111B, FAM133B,
FAM161A, FAM184B, FAM217B, FAM219B, FAM221A, FAM227A, FAM76A, FANCD2, FANK1, FBLIM1, FBXL13, FBXL18, FBXL20, FBXO48, FBXO6, FCAR, FGFR2, FHIP1B, FILIP1, FKBP14, FLVCR1, FMN1, FNBP1, FNBP4, FRAS1,
FSD2, FUT2, FUT6, FXN, GABRB3, GALM, GALNT6, GAMT, GARIN1A, GAS7, GBP4, GCAT, GDAP1L1, GDPD1, GEMIN8, GFOD2, GGA1, GGPS1, GJD4, GK5, GLB1L, GMEB1, GNB4, GNB5, GNE,
GOLGA2, GOLGA6L10, GOLGA6L4, GOLGA6L9, GOLGA8A, GON4L, GOPC, GP2, GPATCH2, GPR155, GPR82, GRAMD1B, GREB1, GRTP1, GSDMB, GSG1, GSTM3, GTF2F1, GTF2H2, GTF2H3, GTF2H5, GTPBP10, GUCA1B, HAUS3, HCAR1,
HEATR3, HECTD4, HIP1, HLTF, HSCB, HSH2D, HSPA4L, HYCC2, IBA57, ICA1L, IDO1, IFI44L, IFT38, IFT80, IGF2BP2, IGSF9, IKBIP, IKBKB, IKZF2, IKZF3, IKZF4, IL10, IL10RB, IL17RA, IL17RE,
IL23R, IL27RA, IL6R, INTU, IP6K1, ISG20L2, ITGAL, ITIH5, ITSN1, JAM2, JMJD6, JMJD7, KANK4, KANSL1L, KAT2A, KATNAL1, KBTBD6, KCMF1, KCNA7, KCNH6, KCNJ14, KCNJ3, KCNJ5, KCP, KDM3A,
KDSR, KIAA0319, KIAA0408, KIAA0753, KIAA1614, KIF1B, KLHL22, KLHL27, KNG1, KPNA6, KRABD2, KREMEN1, L1TD1, L2HGDH, LACTB, LAIR1, LAMA5, LARS1, LAX1, LDB3, LENG8, LEP, LEPR, LIAS, LILRA5,
LILRB1, LILRB3, LIMD1, LIMS3, LIN52, LMOD3, LONP2, LPIN1, LPP, LRAT, LRRC2, LRRC27, LRRC36, LRRC57, LRRC58, LRRC8B, LYRM7, MAB21L3, MACC1, MAFK, MAGEB10, MAGI3, MANEAL, MAP3K3, MAP3K6,
MAP3K9, MAP4K1, MAPK10, MAPK8IP3, MARVELD3, MAT1A, MATCAP1, MAVS, MBD4, MBOAT2, MCAM, MCHR2, MCPH1, MCTS1, MCU, MDGA1, MDH1B, MDM4, MEAK7, MED18, MED29, MEFV, METTL16, METTL17, METTL21A,
METTL2A, METTL2B, METTL6, METTL8, MFAP5, MFHAS1, MFSD11, MFSD8, MGAT4A, MICAL3, MID1, MKRN2OS, MLLT10, MLPH, MMAA, MMACHC, MOCS3, MOG, MOGAT3, MOK, MOV10, MPPED2, MR1, MRI1, MS4A2,
MSL1, MSRB3, MTA1, MTAP, MTCL3, MTG2, MTHFR, MTMR9, MTX3, MYCNOS, MYEF2, MYLK3, MYO19, MYO1F, MYO3B, MYO5A, MYSM1, MZF1, N4BP2, N4BP2L2, NAA40, NABP2, NAPEPLD, NCR3LG1, NEIL1,
NEK11, NEK3, NEK8, NFAT5, NFATC2IP, NFKBIB, NFS1, NIF3L1, NIPAL1, NKD1, NLN, NLRP12, NME6, NMNAT1, NMRK1, NOL9, NOM1, NOS1, NOX4, NPHP3, NPIPA2, NPIPA5, NPIPB3, NPIPB5, NPIPB6,
NPIPB9, NPTXR, NR2C1, NSUN6, NSUN7, NUMBL, NXF2, NXF2B, NXNL1, NXPE3, NYAP2, OCLN, ODAD1, ODF2L, OLAH, OMA1, OPA3, OPHN1, ORAI2, ORC4, OVGP1, P2RX7, PABPC1L, PAFAH1B2, PALM2AKAP2,
PANK2, PAXBP1, PBOV1, PBX4, PCDH11X, PCDH11Y, PCMTD1, PCSK5, PDCD7, PDE2A, PDE4C, PDE6A, PDP2, PDPR, PEX26, PGCKA1, PGP, PHACTR4, PHIP, PHKG1, PHKG2, PHYKPL, PIGM, PIGO, PIGU,
PIGX, PIK3C2A, PILRB, PIPOX, PIWIL2, PKD1, PLA2G6, PLA2G7, PLEKHA5, PLEKHG4B, PLEKHG6, PLEKHG7, PLXDC1, PLXNB1, PMS1, PNPLA6, PNPLA7, PNPT1, POFUT2, POLH, POLR1G, POM121, POU5F1, PPM1B, PPOX,
PPP1R3B, PRELID2, PRELP, PRKAA1, PRKD2, PRKX, PRORY, PRR11, PRR5-ARHGAP8, PRRT3, PRSS12, PTAR1, PTK6, PTPN14, PTPN2, PURB, PXMP4, QPCTL, QPRT, QRFPR, QRSL1, RAB17, RAB27A, RAB42, RABGGTA,
RAD9A, RALGDS, RASA3, RASEF, RASSF8, RAX2, RBBP5, RBM25, RBM34, RBM41, RBM6, RBMS2, RC3H1, RFC2, RIMKLA, RINL, RNASEH1, RND2, RNF14, RNF149, RNF170, RNF207, RNF41, RNPC3, RP1,
RPL7L1, RPUSD2, RRP7A, RSAD2, RSKR, RSRP1, S1PR3, SACK1E, SAMD4B, SAMD7, SART1, SBNO1, SCAF11, SCAP, SCIMP, SCIN, SCN11A, SCN2B, SCNN1D, SEC14L4, SEC22C, SEMA3E, SEMA4F, SEMA5A, SENP7,
SETD1B, SETD4, SFSWAP, SGK3, SGSM1, SGTB, SH3D19, SHCBP1, SHE, SHFL, SHISA9, SHROOM1, SHROOM4, SIAH3, SIDT1, SIGLEC11, SIGLEC16, SIRPB2, SKIC2, SLAMF6, SLC12A6, SLC14A2, SLC16A7, SLC22A5, SLC22A9,
SLC25A15, SLC25A29, SLC25A36, SLC28A2, SLC29A3, SLC2A11, SLC2A3, SLC31A1, SLC35B4, SLC35E1, SLC37A3, SLC45A2, SLC4A1, SLC4A8, SLC50A1, SLC66A1, SLC67A2, SLC6A20, SLC6A4, SLC7A14, SLC7A6, SLFN13, SMG1, SMYD4, SNAP29,
SNAPC1, SNAPC4, SNX29, SPAG17, SPATS2, SPEF2, SPG7, SPN, SPRYD7, SPTAN1, SRCAP, SRCIN1, SREK1, SREK1IP1, SRFBP1, SRGAP3, SRSF11, SSH1, SSTR2, ST6GAL2, STAT2, STK33, STK36, STOML1, STX16,
STXBP4, SUGP2, SUV39H2, SVOPL, SYNE1, SYNGAP1, SYNPO2L, SYNRG, TADA2B, TAF1, TAF1A, TAF8, TAP2, TARBP1, TARS2, TASL, TASOR2, TBC1D3, TBC1D32, TBC1D8, TCEANC2, TCF7, TDP1, TDRD3, TECPR1,
TFDP2, THEM4, TIA1, TIGD1, TIRAP, TLCD2, TLK2, TLR10, TLR7, TMC5, TMEM120B, TMEM156, TMEM168, TMEM17, TMEM212, TMEM236, TMEM67, TMIGD2, TMPRSS11B, TMPRSS7, TNFRSF10B, TNFRSF25, TNFRSF9, TNFSF15, TNIP3,
TNRC6A, TNRC6B, TONSL, TOP3A, TRAF3IP2, TRAF6, TRIM3, TRIM41, TRIM52, TRIM58, TRIM65, TRIM72, TRIP11, TRIP13, TRMU, TRPM7, TSHZ2, TSNARE1, TSPYL4, TSR1, TSTD3P, TTC12, TTC14, TTC23, TTLL3,
TTPAL, TUBD1, TUBGCP4, TYW5, UBE2G2, UBIAD1, UBN2, UBOX5, UGGT1, UGT2B15, UNKL, USP2, USP28, USP34, USP40, USP43, USP49, USP54, UTP23, UTRN, UVSSA, VNN1, VNN3P, VPS11, VPS13A,
VPS13B, VPS33A, VPS39, VPS53, VSIG1, VSTM4, VWA3A, VWDE, WDPCP, WDR17, WDR27, WDR45, WDR73, WDR93, WSB1, WWOX, XAF1, XIAP, XPA, XPC, XRCC2, XRN1, YARS2, YEATS2, ZBBX,
ZBP1, ZBTB8A, ZC3H12D, ZC3H3, ZC3H6, ZCWPW1, ZDHHC15, ZDHHC21, ZFP14, ZFYVE16, ZFYVE27, ZKSCAN1, ZMAT3, ZMYM5, ZNF106, ZNF114, ZNF124, ZNF135, ZNF154, ZNF169, ZNF23, ZNF234, ZNF250, ZNF251, ZNF264,
ZNF273, ZNF277, ZNF3, ZNF302, ZNF316, ZNF320, ZNF33B, ZNF34, ZNF343, ZNF365, ZNF37A, ZNF398, ZNF417, ZNF426, ZNF429, ZNF440, ZNF445, ZNF454, ZNF461, ZNF483, ZNF514, ZNF519, ZNF526, ZNF549, ZNF551,
ZNF554, ZNF555, ZNF556, ZNF561, ZNF563, ZNF587, ZNF606, ZNF621, ZNF625, ZNF655, ZNF665, ZNF669, ZNF692, ZNF696, ZNF713, ZNF714, ZNF716, ZNF728, ZNF737, ZNF749, ZNF761, ZNF763, ZNF766, ZNF773, ZNF785,
ZNF791, ZNF793, ZNF816-ZNF321P, ZNF83, ZNF841, ZNF862, ZNF865, ZNF875
